Set: absent parathyroid glands
Species: Mus musculus (genes given as human orthologs)
Database: Harmonizome dataset MPO Gene-Phenotype Associations
Description: missing the two small, paired endocrine glands, usually found embedded in the connective tissue capsule on the posterior surface of the thyroid gland, which secrete parathyroid hormone (PTH) (Mammalian Phenotype Ontology, MP_0000680)
Link: http://www.informatics.jax.org/searches/Phat.cgi?id=MP:0000680
Set type: phenotype
Association: gene-phenotype associations from phenotyping studies of knockout mice
Measurement: association by various assays depending on phenotype

Genes (9):
VEGFA HOXA3 ALDH1A2 HOXA1 CHRD TBX1 GCM2 EYA1 PAX9
